Deglutition Disorders
Homo sapiens, Enrichr library DisGeNET

Set type: genes associated with a disease
Resource: https://www.disgenet.org

Genes (190):
ACOX1, ACTA1, ACTB, ADCY6, ADD3, AFG3L2, ALS2, APP, AR, ARX, ASAH1, ASPA, ATP1A3, ATP2B3, ATP7A, ATP7B, ATXN1, ATXN10, ATXN2, ATXN3, ATXN7, ATXN8, ATXN8OS, BDNF, BRAF,
CACNA1A, CAV1, CAVIN1, CCL26, CCN2, CCR6, CDC73, CHAT, CHCHD10, CHD7, CHMP2B, CHRNA1, CHRND, CHRNE, CLCN1, CNTNAP1, COL7A1, COLQ, COQ4, CTNS, DDHD2, DKK1, DMPK, DNAJB6, DYSF,
EBF3, ECM1, EIF3K, EPX, ERLIN2, FBXL4, FERMT1, FLAD1, FLCN, FTL, GABRD, GBA1, GCH1, GFPT1, GJB1, GMPPA, GNS, GRIN2D, GUCY1A1, HGSNAT, HLA-B, HLA-DRB1, HPCA, HPRT1, IKZF1,
IL5, IRF5, ITGB4, KAT6B, KCNAB2, KCND3, KCNK9, KIAA0319L, KIF5A, KIT, KLHL40, LBR, LIFR, MAP2K2, MAPT, MATR3, MECP2, MECR, MED17, MEGF10, MFF, MID1, MMP1, MPZ, MYH2,
MYH7, MYH8, MYMK, MYOT, NEB, NF1, NPC1, NPC2, NR4A2, NUP62, OPTN, PABPN1, PANK2, PAX9, PCNA, PDE8B, PDGFRA, PDP1, PEX16, PFN1, PLA2G6, PLEC, PLP1, PLXND1, PNKD,
POLG, POLR3A, POLR3B, PRDM16, PRKCG, PRKRA, PRNP, PRPS1, PSAP, PSEN1, PTS, PYROXD1, QDPR, RAD51, RAI1, RERE, REV3L, RHBDF2, RNASEH1, RRM2B, RYR1, SCARB2, SCN4A, SDHA, SDHB,
SDHC, SDHD, SELENON, SEMA3E, SERPING1, SIK1, SKI, SLC19A3, SLC25A22, SLC52A2, SLC52A3, SLC5A7, SLC6A9, SLC9A6, SNCA, SNCAIP, SPECC1L, SPG11, SPG7, SQSTM1, TANGO2, TARDBP, TBK1, TBP, TIMM8A,
TK2, TPM2, TPM3, TSEN2, TSEN34, TSEN54, TTBK2, TWNK, TYMP, UBQLN2, VAC14, VAMP1, VPS13A, WFS1, YARS2
